Set: type 2 diabetes mellitus(DOID:9352)
Species: Caenorhabditis elegans
Database: WormEnrichr library Human Diseases from WormBase 2018
Set type: genes linked to a human disease

Genes (26):
C27A7.3 R09B5.11 nhr-14 cnd-1 nhr-85 irk-1 nhr-64 eyg-1 akt-1 enpp-1 irk-3 hxk-1 irk-2 fdgt-1 akt-2 nhr-35 Y92H12BL.1 nhr-49 imph-1 cdf-2 gon-1 hxk-3 nhr-69 hxk-2 pop-1
jip-1
